UBE2B (Homo sapiens): relations recorded in curated interaction databases

UBE2B interacts with ABHD10 (BioGRID) [PMID 25582440]; ACOT9 (BioGRID) [PMID 25582440]; AHCYL1 (BioGRID) [PMID 22939629]; ATP6V1B1 (BioGRID) [PMID 22939629]; ATP6V1F (BioGRID) [PMID 22939629]; BIRC2 (BioGRID) [PMID 21113135]; CBX5 (BioGRID) [PMID 25384975]; CDC73 (IntAct) [PMID 19410543]; CDKN1B (BioGRID) [PMID 19123975]; CNOT4 (HPRD) [PMID 15001359]; COL20A1 (BioGRID) [PMID 33961781]; CPLX1 (BioGRID) [PMID 22939629]; CRMP1 (IntAct/BioGRID/HPRD) [PMID 16169070]; CTNNB1 (BioGRID) [PMID 18339854, 22705350]; CTR9 (IntAct) [PMID 19410543]; DDIT4L (IntAct) [PMID 32296183]; DDX24 (BioGRID) [PMID 35864588]; DSTN (BioGRID) [PMID 22939629]; ERCC4 (BioGRID) [PMID 22939629]; H2AC20 (BioGRID) [PMID 20080676, 23339190]; H2AC25 (IntAct/DIP) [PMID 20080676]; HERC5 (BioGRID) [PMID 35671810]; HERPUD2 (IntAct/BioGRID) [PMID 32296183]; HLTF (IntAct/DIP/HPRD) [PMID 18316726]; HNF4A (BIND) [PMID 14988562].
UBE2B interacts with HNRNPH1 (BioGRID) [PMID 26760575]; IGBP1 (BioGRID) [PMID 22939629]; IRF7 (IntAct) [PMID 19549727]; KCMF1 (BioGRID) [PMID 25582440]; LEO1 (IntAct) [PMID 19410543]; LRSAM1 (IntAct) [PMID 28335037]; MAP1LC3B (BioGRID) [PMID 33545068]; MDM2 (BioGRID) [PMID 22083959]; MED31 (IntAct/BioGRID/HPRD) [PMID 16169070]; NBN (BioGRID) [PMID 21884979]; NIPSNAP1 (BioGRID) [PMID 25582440]; NIPSNAP3A (BioGRID) [PMID 25582440]; PAICS (BioGRID) [PMID 22939629]; PCNA (BioGRID/HPRD) [PMID 15359278, 17720710, 18316726, 20064529]; PEX2 (IntAct) [PMID 19410543]; POLH (BioGRID/HPRD) [PMID 16824193]; PRDX5 (BioGRID) [PMID 22939629]; PRKN (BioGRID) [PMID 24647965]; PSMB2 (BioGRID) [PMID 22939629]; RAD18 (IntAct/DIP/BioGRID/HPRD) [PMID 10884424, 10908344, 15359278, 16824193, 17108083, 17720710 and 20 more]; RC3H1 (BioGRID) [PMID 26489670]; RC3H2 (BioGRID) [PMID 26489670]; REV1 (HPRD) [PMID 16824193]; RNF167 (BioGRID) [PMID 33650289]; RNF20 (IntAct/BioGRID) [PMID 19410543, 21443952, 25582440, 27569044, 28514442, 33961781 and 1 more].
UBE2B interacts with RNF4 (BioGRID) [PMID 27678051]; RNF40 (IntAct/BioGRID) [PMID 19410543, 25582440, 27569044, 37633270]; RPS27A (DIP/BioGRID) [PMID 21422291, 22939629]; RTF1 (IntAct) [PMID 19410543]; SARS2 (BioGRID) [PMID 25582440]; SEC23A (BioGRID) [PMID 22939629]; SEC24A (BioGRID) [PMID 22939629]; SERPINH1 (BioGRID) [PMID 22939629]; SHPRH (IntAct/DIP) [PMID 17108083]; SKIC8 (IntAct) [PMID 19410543]; SKP1 (BioGRID) [PMID 22939629]; SLF1 (BioGRID) [PMID 25582440]; SRSF2 (BioGRID) [PMID 22939629]; SRXN1 (BioGRID) [PMID 22939629]; SSBP1 (BioGRID) [PMID 25582440]; SULT1A1 (BioGRID) [PMID 22939629]; TP53 (BioGRID) [PMID 22083959]; TRIM14 (BioGRID) [PMID 29053956]; TRIM45 (BioGRID) [PMID 24681954]; TTC1 (BioGRID) [PMID 22939629]; TTLL12 (BioGRID) [PMID 22939629]; TUBB (HPRD) [PMID 16824193]; TYMS (BioGRID) [PMID 22939629]; UBA1 (IntAct/BioGRID) [PMID 17597759, 19410543, 21041297, 22069333, 25260751, 25527291 and 5 more]; UBA2 (BioGRID) [PMID 22939629].
UBE2B interacts with UBA52 (DIP/BioGRID) [PMID 21422291, 22939629]; UBB (IntAct/DIP/BioGRID) [PMID 19410543, 21422291, 22939629]; UBC (IntAct/DIP/BioGRID) [PMID 10388568, 17550899, 21422291, 22939629, 25582440, 27182664]; UBE2A (IntAct/BioGRID/HPRD) [PMID 16824193, 25582440, 28514442, 33961781]; UBE2C (BioGRID/HPRD) [PMID 17720710, 22939629]; UBE2D1 (BioGRID) [PMID 22939629]; UBE2E1 (HPRD) [PMID 17720710]; UBE2L3 (BioGRID) [PMID 22939629, 26344197]; UBE2N (IntAct/DIP/HPRD) [PMID 17108083, 18316726, 25260751]; UBE2V1 (IntAct/BioGRID) [PMID 22939629, 25260751]; UBE2V2 (DIP/BioGRID/HPRD) [PMID 17108083, 18316726, 22939629]; UBE3C (HPRD) [PMID 17720710]; UBQLN1 (BioGRID) [PMID 22939629]; UBQLN4 (BioGRID) [PMID 22939629]; UBR1 (IntAct/DIP/BioGRID/HPRD) [PMID 16169070, 21422291, 25582440, 35355521]; UBR2 (BioGRID/HPRD) [PMID 14585983, 20080676, 25582440, 32366662]; UBR3 (IntAct/BioGRID) [PMID 19549727, 21816346, 25582440]; UBR4 (IntAct/BioGRID) [PMID 19549727, 25582440]; UBR5 (BioGRID) [PMID 11714696]; UBXN7 (BioGRID) [PMID 22939629]; UNC119 (IntAct/BioGRID/HPRD) [PMID 16169070]; UNK (BioGRID) [PMID 22939629, 25737280]; USP9X (BioGRID) [PMID 22939629]; WAC (BioGRID) [PMID 25582440]; ZFYVE19 (BioGRID) [PMID 22939629].
UBE2B interacts with ZMYM2 (BioGRID) [PMID 12776193, 35313791]; ZNRD2 (BioGRID) [PMID 22939629]; ZRANB2 (BioGRID) [PMID 22939629]; ZYX (BioGRID) [PMID 22939629].